# Boucher-Neuhauser syndrome

Organism: Caenorhabditis elegans
Source: Alliance of Genome Resources disease annotations
Evidence codes: IEA electronic annotation

A syndrome characterized by spinocerebellar ataxia, hypogonadotropic hypogonadism, and chorioretinal dystrophy that has material basis in homozygous or compound heterozygous mutation in PNPLA6 on 19p13.2.

Associated genes (2):
- nte-2 (Putative patatin-like phospholipase domain-containing protein M110.7): implicated via orthology, IEA based on PNPLA6 (Hsa), sws (Dme)
- nte-1 (Patatin-like phospholipase domain-containing protein ZK370.4): implicated via orthology, IEA based on PNPLA6 (Hsa), sws (Dme)

Identifier: DOID:0111265
Synonyms: ataxia-hypogonadism-choroidal dystrophy syndrome; BNHS; chorioretinal dystrophy, spinocerebellar ataxia, and hypogonadotropic hypogonadism
Parent terms: is a autosomal recessive disease; is a hypogonadism; is a syndrome; is a fundus dystrophy; is a Spinocerebellar Ataxias
